Disease: mitochondrial complex IV deficiency nuclear type 14
Species: Homo sapiens
Database: Alliance of Genome Resources disease annotations
Description: A COX deficiency, benign infantile mitochondrial myopathy that has material basis in compound heterozygous mutation in the COA3 gene on chromosome 17q21.2.
Identifier: DOID:0070499
Synonyms: COA3-RELATED CONDITION; MC4DN14
Parent terms: is a autosomal recessive disease; is a COX deficiency, benign infantile mitochondrial myopathy
Evidence codes: IAGP association of genotype and phenotype; IEA electronic annotation

Associated genes (1):
- COA3 (cytochrome c oxidase assembly factor 3): implicated via orthology, IEA based on Ccdc56 (Dme) | implicated, IAGP
